# NIPBL (NIPBL cohesin loading factor) (part 2 of 7)

Organism: Homo sapiens
Source: GTRD 20.06
Method: at least one ChIP-seq meta-cluster of the factor in the promoter, -1000 to +100 bp from the transcription start site

Bound genes, continued:
AC073071.1, EXTL3-AS1, CCNF, LOC124904695, KDM4A, ENSG00000258539, RPL26, TTC28, TGM2, PPM1G, ENSG00000151067, MT-ND4L, CARMIL1, MIOS, IFT27, RCN2, SPESP1, AL139424.1, POLI, DNAJC3-DT, ZNF862, RANBP3, SNX3, AC132872.1, HIVEP2,
NTNG1, NDST1, TNS2-AS1, DHX36, SNORD3J, AC079209.2, ADCK2, CEP83-DT, PDE4C, ENSG00000260742, INKA2-AS1, LAMTOR5-AS1, AL138895.1, HSF2, ABCA4, ZFHX2, CD1D, SCN8A, RNF25, RARS2, FBXO31, TBX1, SH3YL1, ENSG00000255145, CFAP68,
ENSG00000253512, CCDC47, OR5P2, AC078814.1, RPL37P19, CLDN6, ZNF345, ARID5A, ZNF530, ENSG00000262803, LRRC8A, KRTAP2-4, MYOM3, TNNT1, ENSG00000240459, MBNL1, RSAD1, SBF1, G3BP2, ZNF484, MCM2, IPO4, COQ9, RRP1B, FOXN3-AS1,
ENSG00000271002, UAP1, STK11, MT-TS2, REEP4, MSGN1, PKN2, ZFAND2A, AFG3L2, KIAA2013, ZNF653, GPATCH3, SSH3, USP34-DT, RNASE4, C21orf58, PPP3CA, ESRP2, PHLDB2, KCNG3, CIB1, MARK2, PYHIN1, SSBP3, DCPH1,
REST, UBE2Z, ENSG00000236240, SEMA6C, GLUD1P2, ENSG00000274259, CCDC157, ENSG00000279368, GAS7, FAM13B, TALDO1, NBPF26, MEN1, ENSG00000280042, NCBP1, TANGO2, ZBTB34, COQ7, FUNDC2, AL353622.2, MAFF, LIX1L, ENSG00000148362, AC106037.3, HSPA13,
ABCA7, EXOSC7, COPS2, ZNF28, AC084211.1, ENSG00000279446, MINDY2-DT, PCDHGB7, ENSG00000267432, FBXO11, MYO10, ATXN7L3, ENSG00000242034, ENSG00000263709, ENSG00000167774, AFDN, AL353651.2, COPS4, MIAT, MIR6774, GADD45GIP1, LINC00574, FARSB, OXR1, ZKSCAN1,
MITD1, MIR3150BHG, PATL2, MRPS10, AC021016.3, TOR1B, PRODHLP, SCAMP4, ENSG00000260526, YLPM1, MRPS30, RNFT2, KIAA1328, MX1, COMMD3-BMI1, EFNA4-EFNA3, RPL41, CHMP6, ENSG00000269519, MRPL34, MTSS1, LINC01741, SLCO3A1, ENSG00000279637, RAB4B,
FAM174C, UCKL1, AMFR, MCMBP, AKIRIN2, VOPP1, UBR3, PIEZO1, AP3M1, TNFSF13B, WIF1, C22orf46P, AC239799.1, SPAG16, RPL7A, HUS1, SLC18B1, AC079610.1, ZNF423, ENSG00000283663, DIPK1A, SMARCC1, SNORA70, SLC27A5, ARL4C,
KIAA1191, FEM1A, PSMA8, MIR27A, AC254629.1, DERL3, ENSG00000261427, FBXW5, CHIT1, ADAMTS13, SCRT2, SLC20A1, NOCT, ERLIN1, ZNF516, HELLS, SLC19A1, LOC124907880, RASAL2-AS1, EEA1, GRHL2-DT, ENSG00000273345, TK2, ENSG00000254569, XDH,
BCS1L, AC120349.1, RASSF7, TRAF3IP2, AL034428.1, LINC01010, PRPF40B, ENSG00000273155, LOC124904666, PIGX, UBE2G2, NFIB, CRAMP1, H2BC8, MRPS25, COL4A3, MOB3C, CFAP61, NBAS, ENSG00000249881, ENSG00000274414, INTS13, JUP, DESI2, HDAC4-AS1,
AGTRAP, ABCA17P, LECT2, ENSG00000253670, CYP4F36P, CDKL5, LRRC27, WFS1, JAG1, PLCD1, RN7SL120P, CCN1, SDHC, CD68, KLHL2, MOGS, FANCA, MRPS15, CNOT3, ENSG00000235050, TMEM62, SKIC3, MBD5, SNHG15, EXOC2,
ESPNL, ELOVL3, RASSF2, MIR100HG, GSK3B, ENSG00000225806, LRRK1, NR3C1, IGLVI-70, HACL2, MGME1, RPL28P5, SGTB, MSL3P1, LCP2, ZNF783, TRBV13, RGS19, DPYD-AS1, ZNRF3, MIR3688-2, MSX1, KEAP1, ZBTB37, ZNF473,
TAPBPL, KIF26B, MARCHF10-DT, PROSER2-AS1, ABCD3, C19orf81, PCBP1, UBE2E2, CKAP2-DT, ENSG00000273184, ENSG00000227556, IARS1, BRPF3, SLC39A7, LRRC14, KANK3, ERCC6L, ARL2-SNX15, PMFBP1, TMEM128, DECR2, ENSG00000259171, NDUFS3, CEBPB, FADS2,
GLDC, LINC02274, LINC01506, AP000936.1, SSX2IP, C19orf47, CPSF6, MELTF, MSMP, PARN, ADAMTS7P4, MED10, RPL7P43, ZDHHC20, PAX6, NSUN6, TMPRSS15, NELFA, ENSG00000226191, AL139384.2, SNAPC5, SLC35E2B, MT-ND6, MRPL30, ENSG00000251151,
AKNAD1, MBD6, MTG1, PXDNL, TMOD1, LOC101927413, MIR4665, CCR6, MT-ND5, EXOC1, CLEC2D, BAK1, ENSG00000232352, SYNE3, IGLV1-47, MYO19, FABP5P5, CHILL1, TFIP11, ZNF300, GAB1, AP000769.2, ENSG00000244300, KMT5A, WDR55,
STK26, SYS1-DBNDD2, CD19, EIF3M, AC011374.1, ACSS1, ZWINT, PDE8A, SPRY2, BTG2, ENSG00000234844, ENSG00000279590, SEMA7A, WNT10A, PKIA, ENSG00000280129, MTND5P30, SLC2A9-AS1, RECQL4, SPTLC2, CIDEB, AFG2B, ENSG00000176912, ENSG00000204060, VTRNA1-3,
SVBP, AC026471.1, LOC124900526, RHPN1, LRCH1, EPSTI1, AC015726.2, MCM3AP, AKAP17A, TECPR1, TUBA1B, CDK11A, SUCLG2-DT, PSMD4, KLHL17, MTX2, STRA6, TNRC6C-AS1, ENSG00000279698, ENSG00000236430, IQCN, SERPINE2, AC006238.1, ENSG00000248092, CHL1,
SOS2, SCAMP3, MVB12B, CDK2AP2, CDC20, MRM3, PAAF1, LY96, TFAM, HACD1, MKKS, SIRT3, IGBP1, TDRD3, AP001107.3, DNAJA2, PPP2R5B, WBP1, GH2, GARIN6, ZNF101, GABARAPL1, DPY19L2, ENSG00000226147, PAIP1,
IL17RC, PEBP4, GPS2, ATP5F1D, DLG1, SQLE-DT, AC079447.1, PELI1, ZNF740, PRKAA1, ENSG00000280345, RNF213, ENSG00000277524, SNAPC2, RAB40B, KLRG1, TMEM209, AC068473.5, NHERF1, RIMS3, LINC00839, CDT1, PIP5K1C, EPS8L2, ENSG00000145979,
ATP6AP1-DT, L3HYPDH, AC135012.2, ALDOA, RASSF1, C14orf93, DCBLD1, RNU6-85P, TAS1R1, IER5, C1orf210, RN7SL698P, LOC100419046, DEFB119, AL020997.2, MIR212, C2orf69, RNVU1-2A, DARS2, DNAJC25, GPRC5D-AS1, FASTKD3, SNORA11F, ERCC6L2-AS1, AL137798.1,
NARS1, AC004803.1, ATF6-DT, DNAJB9, NDST2, ENSG00000279613, AP1G2, ENSG00000263731, ENSG00000174840, TMEM126A, IL17RD, LOC105369728, ENSG00000259637, HSP90AA1, AL357033.3, FCER2, SUZ12, NEK2-DT, AP006287.2, TXNL4B, NECAB2, RN7SL1, PBX3, KCTD15, VAT1,
INPP4A, PTEN, FLAD1, USP20, MROH5, ENPP5, SAP30L-AS1, AC008507.2, ENSG00000234678, AC004839.2, ZGRF1, AP001160.2, SVIL-AS1, TMEM97, MYL12B, BEGAIN, COL6A4P1, ZNF165, PPCS, RNU6-821P, ZNFX1, DACT3, ADGRB3, DNAJC1, LINC02210,
THAP2, KRTDAP, KGD4, RNGTT, KIF1B, MIR3678, RPL36AP32, RNY3P11, CCDC142, AC009812.1, VN1R18P, ENSG00000271443, AC123595.2, SSR3, NMT2, ENSG00000266905, DGKA, ENSG00000255872, PBX1, ENSG00000120709, ANKRD11, RNU6-315P, WWC1, CNIH4, ENSG00000214439,
ZBTB24, RASIP1, CASP10, OR52Q1P, LINC01152, USP12, IFT20, CANT1, HOXC10, DBI, CTTN, ENSG00000225511, C1orf74, RAMAC, IL40, SLC12A5-AS1, SLAIN1, KLHL32, PCYT2, MIIP, RUSC2, AIMP1, CLDN4, DNMBP, ENSG00000251279,
MMAB, GLIS2, CENPS, APOA4, MICB, LGI3, CCDC137, HTR3A, NCOA6, AC002368.1, PIMREG, GLYR1, SLC36A1, MSR1, ENSG00000238290, LINC02955, CHMP1A, ENSG00000233720, ENSG00000233847, DCTN1, C1GALT1C1L, ENSG00000218180, FGF18, PIK3R2, GLS,
NCALD, YIF1A, IL11RA, RPS21, OGFOD2, NSUN2, NUP98, MIDEAS-AS1, SLC39A8, SELENOH, CLUH, CATIP-AS1, YEATS2, MT-TL2, SNORD55, ENSG00000262633, TTC1, AC005696.1, CHCHD7, SFXN5, GEMIN4, TRIP12, AC093152.1, INTS1, RAB35-AS1,
LRRC10B, PPM1J, NCSTN, LOC124904795, KRTAP21-4P, LFNG, ISL1, TVP23A, GTSE1-DT, STX4, ERCC5, CAPN14, ENSG00000271219, MS4A7, PPIH, hsa-mir-423, TLK2, CDPF1, TM9SF3, ZNF70, OAF, TRMT44, TRIM37, RNA5SP152, ENSG00000250900,
ADGRF1, CATSPER1, ANXA1, PICALM, ENSG00000235189, ENSG00000224361, H4C6, FCRL5, GNAI1, WRN, ENSG00000230612, MTO1, SLC12A8, SEC23IP, UQCC3, SMG1P5, ENSG00000279004, RASA4, ZBTB11-AS1, SNRNP27, FIZ1, COPA, LINC03040, SLC46A3, TIMM9,
AL132640.3, SMG1, AC007731.3, UNC93B1, AC073508.3, ENSG00000229334, PLN, HDHD3, OSER1-DT, ITGB5, AL353708.3, NEPRO-AS1, RCAN3, MTHFD2L, SECISBP2L, IDH1, LINC02541, SP110, ERBIN, ENSG00000278050, LYVE1, ZNF107, ZZZ3, ZBTB10, GUK1,
CYB5A, ENSG00000253861, RNA5SP89, CLP1, MYRIP, BICD1-AS1, SEMA4C, TMEM161A, MIR128-1, PPP1CC, TAF10, NDUFA12, CFAP418, EOLA1-DT, SBK1, RNA5SP21, TRIM26, SEMA4A, MBOAT1, PCNX4-DT, XPO6, MPND, ATP5PF, CLEC17A, MIR223HG,
SF3B1, LOC124904411, CDIN1, ENSG00000267475, RNU6-1284P, ADGRA2, MEIG1, TRMT10A, FKBP5, UMODL1, C8orf82, LRRC14B, CTSV, NAT14, RPIA, ENSG00000268744, SRSF8, RABL2B, UTP4, FAM76B, DPYSL3, USHBP1, FBF1, OVOL1, LMNTD2,
CDC40, ADD1, CALCRL, ENSG00000254929, ENSG00000258082, AC108868.2, SIK3, ZNF549, ENSG00000182109, ENSG00000227835, PANK2, SHOX2, ZNF532, RMDN1, ZBTB21, ATAD3A, DYNC1LI1, SMIM30, RDH11, DHFR, ENSG00000248911, RPL32P32, PRSS30P, STN1, PAFAH1B1,
CSTF1, CNOT4, AC012150.1, AKT3, ENSG00000228288, ESAM-AS1, ENSG00000213228, THEMIS2, PCNX2, UBE2L5, CAPS2, PLA2G2D, INHBB, PSMG1, SGMS2, SAMD15, ADGRL1, ING1, AC114956.3, COQ8B, ZFAT, RPS26, MIR4754, LINC01823, SNORD58B,
AC103724.3, ENSG00000226652, LOC105370947, ZMYM2, LSM14B, SFXN1, EXOC7, FLOT2, ENSG00000203363, SPATA6, SP100, TBC1D17, NAGK, ZNF347, WDR77, ABCF2, GPAM, XRCC6, FAM86HP, MIR887, ENSG00000236751, PHF12, PIKFYVE, AC007881.3, PRICKLE1,
BCAR1, LINC01816, CASC11, ENSG00000267598, MORC2-AS1, RTP3, ZNF622, SMG1P1, ASB9, TRIP6, GCNT2P1, GTF3C1, PELI3, ENSG00000242814, SLIRP, CELF1, ENSG00000260101, AL353743.2, LINC00158, ENSG00000253477, ATP5IF1, FOXJ1, SPC24, ARSB, TP53TG1,
ENSG00000231441, RN7SL592P, NR1D2, ATAD1, AL136172.1, IRF3, RYK, TERC, ERO1A, ESF1, SLC25A51, PRKRIP1, ANAPC11, AL451085.1, FBN1-DT, RNU2-2, CDAN1, BLTP3B-DT, ENSG00000260093, AL138760.1, SEPTIN7P2, ENSG00000237716, MIR4515, ENSG00000229462, PRRT1,
WDR6, SERHL, FAM168B, ARG2, FRYL, FBXO44, STAG3L4, MCRIP2P2, BBS1, FCRLA, COA4, YWHAQ, ENSG00000260326, ETFBKMT, PHB1, DGAT2L6, PLEKHA8, RBM15, ENSG00000272921, STK16, SS18L2, SLC9A3-OT1, PIN1-DT, RP2, ENSG00000268364,
PATJ, DAND5, TJP3, PHAX, POLR1H, MED12L, AC034102.3, CCDC194, AC008734.2, LIMD1, ENSG00000255966, SBF2-AS1, AIDA, TBC1D9B, GULP1, CYB561D1, ZNF182, AC096649.1, LOC101929566, SDCCAG8, ENSG00000274059, RABGEF1P2, PIERCE2, PER1, AP003354.2,
ENSG00000220412, KCNJ10, MIR4505, FCHO2, SCUBE2, ARHGEF10, PIERCE1, MIR6853, KLF6, NCAPH, PMAIP1, ELP2, GNPNAT1, MEMO1P4, STAP2, RNF11, STK24, CAPNS1, AC027644.3, FAF2, PPTC7, MICAL1, ENSG00000200198, ENSG00000227589, EIF3LP2,
RBMX2, NEMP2-DT, LOC101928053, IFT172, KCTD6, TIMMDC1, NDST3, SLC25A22, RBP7, AL603756.1, NR3C2, ENSG00000253582, AC090912.1, ENSG00000268560, MYO9A, HEY2-AS1, INTU, ENSG00000262001, PANK1, MCUR1, GLCCI1, SNORA84, HERC3, AGAP3, LOC100289479,
ARFGEF1, NUP205, CAMSAP1, NCK1, FAM194C, IGLV4-69, CHIC2, CNOT12, INCA1, FDX2, CDK16, PREX1, TMED10, METTL13, CRY2, DBIL5P, DBP, OR6K6, SMURF2, LINC01535, MAPKAPK5-AS1, CBX4, KLF15, SARS2, NPPB,
AL158835.2, NYAP1, CSTF2T, WASHC4, ENSG00000238279, LOC124900890, STK33, SCAMP5, MCPH1, ENSG00000236333, TP53I13, ATXN7L2, USP3-AS1, CHURC1, MAPK14, PLEKHG5, RN7SKP248, SLC25A32, TPMT, INPP5F, FABP5P3, PIGK, PKN1, SMAD5, LSM5,
LOC105373974, ENSG00000223768, UQCR11, TBC1D14, CHMP5, ENSG00000277715, TTC3, PABIR2, UXT-AS1, RPA2, FOXK1, TASOR2, AHRR, SOD1P3, RAD1, ACVR1B, RN7SL36P, RNA5SP146, ENSG00000221042, LINC02227, ENSG00000197943, MIR5695, RDH13, CFAP65, SNORD4A,
ZNF579, ENSG00000272888, FRAT2, CCDC71L, MMUT, PXDC1, KIAA0930, ENSG00000254699, SPDL1, ENSG00000271581, RAP1GAP, OSBPL11, CCNYL2, HIP1R, LINC00578, RBM17, ENSG00000278217, UTP3, MIR3665, DDX11-AS1, CHST7, IPO13, C2CD3, THTPA, ENSG00000279140,
CAPN1, KMT2C, ARL6IP5, MAP3K7, SPAG5, CGB1, GBP3, HNRNPC, ZNF449, MRTFA, PMF1-BGLAP, ENSG00000260170, CNTN4, PPP1R12B, FZD7, VIRMA-DT, AL035701.1, TXNRD3, SNORA71D, ZNF443, TRRAP, LINC02377, GPLD1, SCD5, ENSG00000266904,
SUN3, UBE2J2, ENSG00000263063, MEF2D, ADGRG7, MIR5189, CRKL, AOAH, LONP2, ENSG00000130703, ZMYM5, GIHCG, ZNF8-ERVK3-1, SSTR5-AS1, DDX46, ACOXL, USF1, RBPMS, DDX52, DLX4, ADD3, AHI1, ELOA2, ZNF697, PTPRH,
EXOC6, TFDP1, CABLES1, ATL1, GOLGA5, PTPRN, CRK, CYTH2, SASH1, INO80D, ADARB1, DHCR24, ACD, ENSG00000227775, ANKRD35, CLMP, ZNF552, GBX1, AHR, ARTN, EGR2, AC009118.2, MED8, AC134772.1, ZNF470-DT,
AP001595.1, PBX2, WAC, CFAP119, AC023301.1, ENTPD6, SUGT1P4-STRA6LP, SLC25A39P2, ADCY9, ASF1B, NF1, ENSG00000276673, ZDHHC2, NR2F6, CEP295, HNRNPDL, TRIM54, CTSO, MPST, WDR70, SLC12A2, TBK1, TMEM237, RNY4, ENSG00000273961,
PRKCD, MANCR, PRSS12, HSDL2, SCRN1, ENSG00000243635, AC004492.1, TAF1C, ENSG00000279708, APLP2, GTF2E1, ENSG00000261485, RHOT2, RNU6-986P, INF2, CBLC, ADO, PLPBP, BATF2, PRKDC, ENSG00000111780, VTRNA1-2, H2AC10P, RNA5SP248, EIF3J-DT,
RNPEPL1, ENSG00000261102, ARSA, MIR32, STX5, VANGL1, PFKFB3, CYP27B1, ZNF554, ADGRB2, RPL23AP22, IREB2, ENKD1, ASXL1, TMEM229B, ENSG00000234367, RTN3, MED19, ENSG00000224614, ENSG00000270200, CHD4, LTA4H, NEURL4, DEXI, DIMT1,
ALDH3B1, ENSG00000230204, SMAGP, LRFN3, MIR3193, PCDHGB2, ERG28, PPIA, LPGAT1P1, ANKRD20A5P, ADAP1, SP2, ENSG00000235088, AC005785.1, AC093227.1, ADAM11, DNAJC10, H1-9P, TZMP1, RN7SKP225, AP4S1, VIM, C5AR1, SLFN14, FEM1C,
H2BC7, ANKRA2, RPL8, ITFG1, MYLIP, SPINT1, INO80B, FBXO4, KMT5B, SIPA1, PKD2L2, RNU1-119P, FMN1, VWA1, ACOT11, RNU6-1262P, TMEM63B, SKAP2, TMEM181, AC010463.3, ENSG00000254027, CLK1, H2BC12, EEF1AKMT2, DNAJC2,
RNLS, UGCG, ZNF304, AL442071.1, RN7SKP118, ARID5B, ENSG00000261575, MAPDA, ENSG00000238072, EEF1B2, NUCKS1, ERFE, RGMB-AS1, TBC1D20, ENSG00000229766, CDC42EP2, B4GALNT1, FLJ30679, ETFA, SRD5A3-AS1, VPS33A, ENSG00000275693, RD3L, CITED2, MIR210HG,
CSNK1A1, KMO, CCDC91, ENSG00000279354, SMAD6, GNL3, NOL8, CDC50A, STARD4, ZNF14, CYBRD1, TVP23C, SH3RF2, TMEM216, AC006111.1, NHSL1, PPIB, DOCK9, CAPZB, XPOT, ABCB8, CENATAC, ENSG00000229276, FASTKD4, CEP97,
FAM88B, NME1-NME2, CNTLN, CHKB-CPT1B, ZNF408, AP3B2, ANXA2R-AS1, VRTN, RN7SL666P, LGMN, ENSG00000248926, AUTS2, ENSG00000186448, ENSG00000280734, PTGR2, FPGS, ENSG00000105889, TIA1, GEMIN2, HECTD2, DDX54, ZNF232, ENSG00000258790, SAXO2, TRGV1,
ELK3, IFIT2, MAP3K2, SAMD3, CENPN, AC008764.7, ANXA7, SSR4, TNC, ELK1, AL353771.1, ENSG00000229539, ELOC, EEF1A1P45, MOK, ZNF134, ENSG00000273047, NOTUM, TRAF1, ARHGEF2-AS2, PASK, LRRC1, SAP30, FAM50B, ENSG00000269552,
CCND2, LINC00642, PHC3, ABHD12, ERH, CSNK2A2, PCSK6-AS1, PHPT1, RNU4-75P, MIR762HG, ENSG00000257497, SRP14, LINC01115, CEP63, GPSM2, MRPS35, IQCC, SIAH1, ENSG00000229931, BARD1, MIR4727, FHIP1A-DT, AP005229.2, IMPDH1, AC092574.2,
LAMC2, GABRQ, ENSG00000279066, SNRNP200, GXYLT2, TCOF1, ENSG00000200488, MSANTD2, PSTPIP2, NELFB, THBS4-AS1, EBAG9, LINC01040, RBM12, SNORD25, EDRF1-AS1, ELF1, HDGF, ENSG00000258376, PRDM10, DENND5A, TRPM7, PLXNA2, CIBAR1-DT, ENSG00000237298,
PPAT, HBP1, ENSG00000244619, TNFRSF10A-DT, ZNF277-AS1, ABHD15, TMEM25, ENSG00000256128, ADCK5, AL161729.1, AL355472.2, ANKAR, VAMP8, ENSG00000258658, BLTP2, RFXANK, SNHG11, ZNF180, ADCY3, SLC60A1, ENSG00000234071, PDCD5, PITX1, NT5DC3, FAM13C,
CMBL, AC005307.1, PHTF2, BORCS8, RN7SL398P, AL034374.1, RPRD1A, H4C13, EFCAB10, MAPK8IP3, AC004053.1, SCRIB, MYO1A, SLC22A31, ENSG00000281501, MAPKAPK3, GPD1L, ERCC2, CZIB, PURA, PRAME-AS, RER1, GMPR2, EFNA1, ENSG00000205056,
PHKA2, BRSK2, EPHX1, GIGYF2, USP45, MOV10L1, ENSG00000231170, ZNF704, DDX23, RPL32P27, ENSG00000273015, PKN2-AS1, ELMOD2, ANKMY1, AP2M1, ENSG00000224854, AC024270.3, AC010542.4, RNF2, GLTP, BMS1P4-AGAP5, MAFK, OSTF1, FBH1, IDH1-AS1,
NCBP2AS2, NFIL3, ARHGAP12, VPS18, PAN2, ENSG00000233419, RANBP3L, ACAP2, AC015911.2, ENSG00000274562, IKBIP, GLB1L, GNAS, AC135371.1, UBE2R2, MIR17HG, TEX264, ENSG00000266202, FKBP8, MIR762, RNU4-38P, RTL6, KLRC1, RICTOR, RBM33-DT,
ADRA1B, ARMCX3, ENSG00000265342, SEMA3C, FASTKD2, CTDP1, ATXN1, CCDC134, KIF17, AP000786.1, ENSG00000255286, AC136475.5, ANKRD13C-DT, RNF169, HORMAD1, SCML4, SLC43A3, KLF4, PELI2, ENSG00000270562, EHD3, LARP1B, FIBCD1, LNPK, SCARA3,
DNAJC25-GNG10, HMGA1, TGFBR3, SPECC1L-ADORA2A, ENSG00000228801, STARD3, DMRT2, THBS4, CCT2, ATG2B, CDKN2B-AS1, CREBBP, R3HDM2-DT, KLF16, TTC31, RNF34, CA2, TTC7A, PPP4R3B-DT, RPL36AL, ENSG00000266673, AL033528.2, PPP2R1B, TBC1D16, ITPRID2,
TMEM40, FITM2, CARMIL2, ZNF787, ENSG00000204685, E4F1, ENSG00000264630, PPP4R3B, THSD4, ENSG00000276089, MRPL49, APOL6, CCT6A, PRMT7, METTL16, SYNJ2BP-COX16, ZBTB43, MRPS24, ITGB2, IFT57, ENSG00000271538, PKD1-AS1, TMF1, RNA5SP299, CCM2,
MTND4LP7, VCPKMT, PIGP, MAFB, TUFM, ENSG00000259531, ZFYVE19, MDC1, FAHD2A, VDAC1P9, ENSG00000282840, GREB1L, CC2D1A, ROR1, TCF7L2, ENSG00000279491, NRBF2, ZNF652-AS1, FAM20B, PARAIL, ENSG00000277108, TMUB1, PNN, UBP1, LINC02239,
BACE2, RNF214, EFNA4, C12orf57, SRRM5, NR2F2, PTCD3, SH3BP1, TVP23C-CDRT4, ENSG00000228917, DRC10, LOC124902629, CSMD1, DDIT4, ENSG00000253677, AL137779.1, ENSG00000202216, SDR16C5, GMDS, BLTP1, SH3GL1, AP001180.2, RPPH1, HMGN1, INPP1,
TBCB, H3C1, LSM10, CLIC5, ANXA6, ENSG00000224358, MIR193B, PKD1P6, RAP1A, C22orf39, PXN, SRPRA, ENSG00000259577, MSRB3, CDKAL1, ZNF619, AC013726.1, OR2A14, FBXO42, CACNA2D4, S100A6, ENSG00000283431, ANK3, PDE4DIPP6, AC009095.1,
SLC9D1, GFI1, XPR1, MCEE, SCIMP, FADS3, LINC01919, PDIA5, ANKRD42, LYL1, PUF60, EEPD1, LOC105371083, ENSG00000122043, BPGM, KAZALD1-DT, TGDS, BAZ1B, FKBP15, RRN3, PPA1, LOC105369187, AADAT, CCL3, CCR3,
ARHGEF2, RBM10, TIMM23, AC019080.5, TRIM9, NENF, SYNGR3, MLX, CCT6P1, RNU6-890P, GAA, LARP4B-DT, LINC03050, SYT9-AS1, ENSG00000213016, GCC2, QPCT, AMPD3, ENSG00000226803, AL121944.1, TPH2, ENSG00000263627, RACGAP1, RMP64, ENSG00000267952,
FAM149B1, GNAI2, ATP5MF, BBS2, THYN1, SLCO1B3, WDR20, TRPC6P5, RORA-AS1, DENND2B, ENSG00000257052, SLC67A1, CFAP52, HCCS-DT, ENSG00000272523, TMEM175, LINC03235, RNASEK, LAD1, TEX38, MXD3, PRKCA, AKT1S1, BMP2K-DT, KPNA6,
TRBV27, PARM1, RPGRIP1L, AL161640.1, CEP135, ENSG00000268858, FDX1, MCTS1, PLCH1, C11orf98, RREB1, TMEM129, CYB561, LINC02202, SGSM3, DDAH1, PIH1D1, TIPARP, SDR42E1, VSIG10L, FSIP1, ASB6, RN7SL382P, GPR137, TTC38,
ENSG00000214347, RNU6-433P, APOBEC3H, LNCMB1, ENSG00000273179, LINC03002, MIR6839, CRIPT, AP2A2, NLRP4, GAPDHP57, PDLIM2, DCUN1D4, CSRNP1, STT3A, ENSG00000264772, ENSG00000261190, SPATA17, RPS6KA5, MIR142HG, USP44, PLEKHF2, ESYT2, PRDX4, DDX1,
RSPRY1, AC124067.2, TMEM87A, MTSS2, AC009133.4, ZNF205, TMPO-AS1, CD2BP2, ENSG00000215154, PON2, CCDC33, KLHL18, AGGF1, ORMDL2, PLK4, URM1, POLA1, ZNF250, LINC01260, DYM, AP003555.1, ENSG00000261029, ENSG00000180071, BCL2L1, RPS23,
BRAF, PRC1, MPV17, ZNF670-ZNF695, RNU2-54P, PRELID3BP5, PCGF6, UGGT2, CTDSPL2, ENSG00000229922, WASHC2C, RNU4ATAC, MGAT4A, MNX1, CDKN2B, OSBPL1A, UBE3B, AC009133.2, L3MBTL3, PMS2P3, ENSG00000241095, NTN1, SLC4A8-AS1, PRSS2, AC130324.1,
ZNF844, ENSG00000261431, MIR4757, MAN2A2, CFAP57, CNR2, PTPN23, SAMTOR, AL138995.1, KBTBD7, JOSD1, ENSG00000230216, ENSG00000231304, ENSG00000256035, ENSG00000267395, HPN, AL591845.1, CREB1, AC023790.2, AK7, ENSG00000248955, AC106874.1, MIR34AHG, WDR49, HIVEP1,
ENSG00000277830, VAMP1, CHCHD1, EIF6, BUD13-DT, ZNF200, CTDNEP1, AC013451.2, CXCL3, RNF166, PTAFR, AF129075.2, TTI2, PLOD3, COMMD2, LSM2, ARIH2OS, CAMKK1, ENSG00000235042, TCAIM, ENSG00000228393, AL158832.1, GABRA2, PGBD1, OFD1,
ENSG00000272994, ENSG00000248846, AC026202.3, TBC1D5, ADAMTS15, MIR4662B, EIF3E, PLEKHO2, C3, NEDD4, PPIL1, VN1R71P, APPBP2, TAF6, ENSG00000280144, CUTC, H3P33, ENSG00000253507, RNF216P1, G3BP1, CLUL1, UCHL3, ENSG00000231265, ENSG00000233246, ZNF75A,
FEM1B, RPS3A, C10orf143, NIPAL2, ENSG00000260714, PIK3CB, ENSG00000226443, CMC2, USP34, SLC11A2, LINC01775, POU2F1, DPY19L1, AC145285.3, RNU6-883P, ABCB4, NOP9, RNF141, ZNF17, PRIM2, RNU6-678P, PDXP-DT, TRCR1, TAF5L, REL-DT,
AL121906.1, RN7SL225P, RPGRIP1, PTPN9, SIDT2, PPOX, STEAP2, TM4SF19-AS1, GINM1, AC022098.4, ZNF280B, DEF8, POLRMT, AC020978.4, ODF2L, E2F8, CXCR3, BRD2, MRPL4, RAB7A, PABIR1, TUBB2A, MT-RNR1, MST1R, RWDD3-DT,
ATF2, ENSG00000228512, FUT6, GLB1L2, CABLES2, ENSG00000248351, FAM43A, HSPA2-AS1, ATP2B1-AS1, IQGAP3, TOX2, ALDH1B1, PDHX, TNF, ITLN2, SMARCD1, PDPR, ATXN2-AS, PGLS, LOC101927822, ENSG00000230091, SEMA3E, MPRIP, ENSG00000248574, EHHADH,
ADGRG6, DTWD1, QTGAL, VPS26A, LOC105377155, LOC112268136, PRKAB2, HYCC1, APOM, DEF6, TAFAZZIN, H2AC25, MT-ND3, USP40, ENSG00000258653, LINC02846, DPYSL5, IFFO1, CCDC150, SERPINI1, U2SURP-AS1, ENSG00000237831, ALOX12B, MLLT6, POLDIP2,
ENSG00000259498, CDCA5, CKLF, ABAT, MIR5091, ROCK1P1, CTDP1-DT, TFRC, RAN, RIPOR1, VCL, IL17RB, FAM81A, YPEL3-DT, RAB30, XBP1, XPO1, CCDC186, RNF187, ENSG00000228323, PFAS, APOLD1, ENSG00000273623, CDH1, COA3,
SFXN4, TRDMT1, SARS1, ATP6V0A2, MGST3, ENSG00000228737, EIF1B, GNB1, SCN2B, VKORC1, ENSG00000115239, GTF2E2, ZNF114, AP005329.3, CMTM3, DCTN6-DT, CFAP97, MYL12A, ARPC2, LDB1, DDX19A, SNORD24, PLEK2, LINC01347, NPDC1,
CPVL, CRLF2, PSMB8-AS1, RDM1P5, RNVU1-1, ZNF57, CCNP, RNA5SP340, PDAP1, NNT, ENSG00000216316, GOPC, ZNF213, MARK1, ENSG00000275645, AMD1, SEPTIN7-DT, AL031848.2, IL17D, BTBD6, ENSG00000132204, LINC02029, ENSG00000154874, TPI1, ENSG00000227799,
TMEM232, SNHG25, ENSG00000159216, FOSL1, KARS1, H2AC7, SLC52A2, LINC02482, ENSG00000275942, AC078802.1, PRPF39-DT, GPR146, CCNDBP1, ZC3H3, ENSG00000225336, PRKACB, ENSG00000258427, FLJ13224, PEX10, AL359711.2, CC2D2A, MON1B, SORT1, NHLRC2, SCARB2,
CAPN10, DYRK3, ENSG00000262106, AC015912.3, BSCL2, AC064836.3, AC093424.1, ENSG00000257808, MAP3K9, PSME2P3, ANO1, ENSG00000231547, TCIRG1, IKZF3, EFHD2, GCLC, CCDC82, VRK3, SLC45A4, LRP11, IFTAP, IGKV1D-43, PI4KA, TLR10, ENSG00000203441,
ENSG00000203395, SYBU, AKAP8, DPF3, HSD17B7P2, SAXO3, TGFB1I1, PGAP1, XPO5, NCOA1, PDK2, BAZ1A, GRIA1, ZNF219, ABHD17B, LINC01280, SAT1-DT, ATP11C, MMRN1, PCDHAC1, PAPOLG, ABT1, NREP, ISYNA1, CDC42BPA,
LTBP2, EVL, ALG1, LINC01888, PCBP2, FAM184A, MKNK2, FAM222A-AS1, MZT2B, ZFP69B, C18orf54, RNU4-35P, EEF2, TAF2, MIR6731, METTL9, C1orf116, SHMT2, GPI, C10orf88B, MIR3651, ENSG00000249249, ENSG00000230310, DDX31, LINC03227,
TMBIM6, ART5, SMIM7, CCDC88B, COLGALT1, TRAV29DV5, ENSG00000249776, TTLL4, ZNF341-AS1, CYP26A1, CLDND2, ENSG00000253720, RN7SL825P, TMEM11, ENSG00000263963, KCTD7, ZNHIT3, ZNF749, INIP, HPS5, GNB3, USP9X, NOM1, AC109597.2, AL022313.2,
APP-DT, ICAM1, GOLGA8B, PSMA5, MTCYBP42, PITX3, HBEGF, HEY1, ACVR2A, NDUFA2, LENG8-AS1, MYADM, KCNIP2-AS1, HDAC2, AL592166.1, CCZ1P1, DNAAF1, NPTX1, KIAA2013P1, RNU6-397P, KDELR1, STAT5B, IFT25, AC090844.2, ZNF271P,
ENSG00000258186, AL357140.2, MYEOV, CPAMD8, ENSG00000232098, ENSG00000225521, NLRP14, ENSG00000257580, GABRB2, PPIAP68, FH, CYP4F3, AC069280.1, LOC124900885, ENSG00000256591, GTF2A1-AS1, PEG10, OR2D2, BOLA3-DT, AURKB, HAS2-AS1, ZNF45, ENSG00000274666, MRPL47, PLCXD1,
LINC01431, CDC42SE2, SNORD61, NSA2, SDHAF3, NCOA5, NUP153, CRYBB2P1, PMS1, RNF39, SMARCA5, AC130343.2, LANCL2, ENSG00000267693, RBM3, CHORDC1, ERMARD, FHIP1A, ENSG00000214288, ZYG11B, USP7-AS1, LCA5L, ICAM3, MTPAP, CEP192,
H3P32, FAAH2, ENSG00000267179, NXF1, RBM27, PPP1CB, CDC42SE1, EIF3J, MEIOB, COPE, ZHX2, BCO2, ENSG00000260927, RBAK-RBAKDN, HARS1, UQCC5, SPATA6L, AP003472.2, KDM8, NDUFC2, TIPRL, GRID1, IGLV3-19, CCDC191, CKAP2L,
COBLL1, NFIA, FGF9, RPL7AP74, ENSG00000243479, ENSG00000279227, DFFB, ERLN, CISTR, FRG1CP, ADGRG5, LINC00933, NRF1, ANKRD54, AC016738.1, SNRPC, SNORD95, RBM26, LINC02014, CYP4F22, C4orf54, ARID1B, CPSF4, NCOA2, MAPK8,
TUBGCP4, KCNQ5, AC078795.2, PLA2G4C, TFAP4, SNORD1C, SYVN1, EFHC1, TNIP1, ATP6V0CP3, METTL3, TRMT5, NRROS, TMEM201, AC022509.4, HMGN2, ARFGEF1-DT, EPM2AIP1, LINC00494, CSK, PRDM16, KLHL24, TNKS2, WASF1, EEF1E1,
TMEM141, HERC1, RBBP8NL, RN7SL183P, MYH9, SUGP2, AC233992.3, RNU6-68P, ZBTB46, BCL2L2-PABPN1, HJV, RAD17, AC004232.1, TIPIN, RIMKLB, ENSG00000223935, RHPN1-AS1, ZDHHC1, EIF4A1P4, LINC00523, RHEX, DDX39B, PBXIP1, GLA, UTS2B,
NIBAN3, ZNF383, FZD6, ABTB2, TIFA, SFN, ENSG00000260806, PC, MPHOSPH6, PFKFB3-AS1, LOC105372725, AC127522.1, LEFTY1, LINC00513, WDR4, CALD1, PRKAB1, EPOR, SAP30-DT, GORAB-AS1, ENSG00000224886, TP53BP2, CFAP58, KCNK5, ENSG00000226864,
SURF6, PCNX4, TMEM123, CAMKMT, CASP4, H2AC8, RNU5B-1, ENSG00000242970, AQP3, PUSL1, RNA5SP331, POLR2B, BLOC1S4, OGG1, XXYLT1-AS1, SGSH, CCT7, TRMT2A, RNU6-797P, GABRA6, NEK7, LOC124904478, SGSM2, VPS37B, ACTRT3,
TMEM130, HCG27, DDX18, UCHL1, ZNF567, FANCM, SNTB2, LOC105370941, C5orf24, ENSG00000272834, MED22, SOBP, C1orf105, LOC107984948, ENSG00000218459, ALG10, KCNH3, DUSP12, PDXDC2P, PIK3R3, PIN1, PPP1R14C, ADORA1, TMEM59, ALDH3A2,
OCRL, CCDC28A, ZNF784, ARMCX5, PDZD2, ARHGAP27, ITPR1, MLYCD, ZNF592, LSM3, EHMT2, ARNT2, STMND1, NMU, AHSA2P, EIF4G3, KIAA1328P1, GIPC2, ITGA2, KICS2, G6PC3, LMOD2, DNAAF4-CCPG1, PKD1L2, DNAI7,
ADHFE1, THAP7, THBS3-AS1, PDLIM5, AC073288.2, INPP4B, CENPB, IGKJ4, GRSF1, MAPK15, PTPRG, PRO1804, RARG, ENSG00000213904, TMED5, YPEL3, ITIH4, RC3H1, CROCCP2, AP5Z1, VARS1, EIF2AK2, LCMT1, LOC102723690, ATG16L2,
LOC100420052, AP001619.1, KRIT1, ENSG00000261761, APBB3, CA11, AC018362.2, ZNF37A, SLC38A2-AS1, POGZ, ENSG00000259022, SLFN11, GLO1, AC242842.1, ATP2A1, IDI2-AS1, TFAP2A, ADNP-AS1, NR2F1, RETREG3, COMMD8, ENSG00000283635, DENND6A, INO80C, MRPL45
